COX7C (Homo sapiens): relations recorded in curated interaction databases

COX7C interacts with ACTB (BioGRID) [PMID 31536960]; AGR2 (BioGRID) [PMID 30575818]; ANKRD34C (BioGRID) [PMID 31536960]; ASPH (BioGRID) [PMID 31536960]; ATP5F1B (BioGRID) [PMID 31536960]; ATP5F1C (BioGRID) [PMID 31536960]; ATP5PB (BioGRID) [PMID 31536960]; ATP5PD (BioGRID) [PMID 31536960]; ATP5PO (BioGRID) [PMID 31536960]; BCAP31 (BioGRID) [PMID 31536960]; BCKDHA (BioGRID) [PMID 31536960]; BCL2L13 (BioGRID) [PMID 31536960]; C15orf48 (BioGRID) [PMID 27499296]; CALR (BioGRID) [PMID 31536960]; CANX (BioGRID) [PMID 31536960]; CIDEB (IntAct/BioGRID) [PMID 32296183]; CLPP (IntAct/BioGRID) [PMID 26058080]; COA3 (BioGRID) [PMID 31536960]; CORO1C (BioGRID) [PMID 31536960]; COX4I1 (IntAct/BioGRID) [PMID 19688755, 31536960, 33961781]; COX5A (IntAct/BioGRID) [PMID 19688755, 31536960]; COX5B (IntAct/BioGRID) [PMID 19688755, 33961781]; COX6A1 (BioGRID) [PMID 31536960]; COX6B1 (IntAct/BioGRID) [PMID 19688755, 33961781]; COX6C (IntAct/BioGRID) [PMID 19688755, 31536960, 33961781].
COX7C interacts with COX7A2 (IntAct) [PMID 19688755]; COX7A2L (BioGRID) [PMID 31536960, 33961781]; COX7B (BioGRID) [PMID 31536960]; COX8A (BioGRID) [PMID 31536960]; CPT1A (BioGRID) [PMID 31536960]; CYB5A (BioGRID) [PMID 31536960]; CYC1 (BioGRID) [PMID 31536960]; FKBP9 (BioGRID) [PMID 31536960]; HADHA (BioGRID) [PMID 31536960]; HADHB (BioGRID) [PMID 31536960]; HNF4A (BIND) [PMID 14988562]; HSP90B1 (BioGRID) [PMID 31536960]; IMMT (BioGRID) [PMID 31536960]; MAGEA2 (IntAct/BioGRID) [PMID 32296183]; MAGEA2B (IntAct/BioGRID) [PMID 32296183]; MAPT (IntAct) [PMID 35063084]; MAX (BIND) [PMID 12808131]; MGST3 (BioGRID) [PMID 31536960]; MICOS10 (BioGRID) [PMID 31536960]; MT-CO1 (BioGRID) [PMID 33961781]; MT-CO2 (IntAct/BioGRID) [PMID 19688755, 31536960, 33961781]; MTCH2 (BioGRID) [PMID 31536960]; MYC (BIND) [PMID 12808131]; MYL12A (BioGRID) [PMID 31536960]; MYO18A (BioGRID) [PMID 33961781].
COX7C interacts with NDUFA4 (BioGRID) [PMID 27499296, 31536960]; NDUFA9 (BioGRID) [PMID 31536960]; NDUFB10 (BioGRID) [PMID 31536960]; NDUFB5 (BioGRID) [PMID 31536960]; NDUFB9 (BioGRID) [PMID 31536960]; NDUFS1 (BioGRID) [PMID 31536960]; NDUFS2 (BioGRID) [PMID 31536960]; NDUFS3 (BioGRID) [PMID 31536960]; NDUFS4 (BioGRID) [PMID 31536960]; NDUFS5 (BioGRID) [PMID 31536960]; NDUFS7 (BioGRID) [PMID 31536960]; NDUFS8 (BioGRID) [PMID 31536960]; NDUFV1 (BioGRID) [PMID 31536960]; NIPSNAP1 (BioGRID) [PMID 31536960]; NIPSNAP2 (BioGRID) [PMID 31536960]; NRP1 (BioGRID) [PMID 34709727]; OCIAD1 (BioGRID) [PMID 31536960]; P4HA1 (BioGRID) [PMID 31536960]; PAM16 (BioGRID) [PMID 31536960]; PDHA1 (BioGRID) [PMID 31536960]; PDHB (BioGRID) [PMID 31536960]; PHB1 (BioGRID) [PMID 31536960]; PHB2 (BioGRID) [PMID 31536960]; PMAIP1 (BioGRID) [PMID 32913203]; PSMA6 (BioGRID) [PMID 31536960].
COX7C interacts with RAB5IF (BioGRID) [PMID 31536960]; SCCPDH (BioGRID) [PMID 31536960]; SEC61B (BioGRID) [PMID 31536960]; SLC25A24 (BioGRID) [PMID 31536960]; SLC25A51 (BioGRID) [PMID 32877691]; SURF1 (BioGRID) [PMID 32877691]; TAF1 (BIND) [PMID 12808131]; TFAM (BioGRID) [PMID 31536960]; TMBIM6 (BioGRID) [PMID 33961781]; TOMM22 (BioGRID) [PMID 31536960]; TOMM40 (BioGRID) [PMID 31536960]; TOMM5 (BioGRID) [PMID 31536960]; UQCRB (BioGRID) [PMID 33961781]; UQCRC1 (BioGRID) [PMID 31536960]; UQCRC2 (BioGRID) [PMID 31536960, 33961781]; UQCRQ (BioGRID) [PMID 31536960]; VAPB (BioGRID) [PMID 31536960]; VCP (BioGRID) [PMID 31536960]; VDAC1 (BioGRID) [PMID 31536960]; VDAC2 (BioGRID) [PMID 31536960]; VDAC3 (BioGRID) [PMID 31536960]; ZNF782 (BioGRID) [PMID 31536960].
COX7C is affected by copper cation (IntAct) [PMID 14681455, 30030361, 30030519]; heme (IntAct) [PMID 14681455, 30030361, 30030519].
COX7C is in a complex with COX4I1 (IntAct) [PMID 14681455, 30030361, 30030519]; COX5A (IntAct) [PMID 14681455, 30030361, 30030519]; COX5B (IntAct) [PMID 14681455, 30030361, 30030519]; COX6A1 (IntAct) [PMID 14681455, 30030361, 30030519]; COX6B1 (IntAct) [PMID 14681455, 30030361, 30030519]; COX6C (IntAct) [PMID 14681455, 30030361, 30030519]; COX7A2 (IntAct) [PMID 14681455, 30030361, 30030519]; COX7B (IntAct) [PMID 14681455, 30030361, 30030519]; COX8A (IntAct) [PMID 14681455, 30030361, 30030519]; MT-CO1 (IntAct) [PMID 14681455, 30030361, 30030519]; MT-CO2 (IntAct) [PMID 14681455, 30030361, 30030519]; MT-CO3 (IntAct) [PMID 14681455, 30030361, 30030519]; NDUFA4 (IntAct) [PMID 14681455, 30030361, 30030519].